Gene set: PMC4790111-NIHMS761377-supplement-2.xlsx-Genesets Danis Et Al1 16-Up In Human ETP-ALL
Species: Homo sapiens
Database: Enrichr library Rummagene signatures
Study: PMC4790111
Set type: gene sets mined from supplementary tables of open-access papers
Resource: https://rummagene.com/

Labelled up (457):
ACCS ACSL1 ACTA2 ACTN4 ACY3 ADCY3 ADGRE2 ADGRE5 ADGRG5 AGTRAP AHR ALS2 ANGPT1 ANKRD28 ANKRD33B ANPEP ANTXR2 APLP2 APOBR ARHGAP25 ARPC1B ARRB1 ASAH1 ASPH ATG16L2
ATP10A ATP1B1 ATP8B4 AUTS2 B3GNT5 BAALC BCL2 BCL3 BHLHE40 BNIP3 BST2 BTK C1QTNF4 C8orf44-SGK3 CACNA2D4 CALCOCO2 CALHM6 CARD6 CAT CCNA1 CCND2 CCPG1 CD180 CD244 CD300LF
CD33 CD34 CD44 CD55 CD69 CD74 CD93 CDC42EP3 CDKN2A CDYL CEBPA CERS6 CIITA CISH CITED2 CLEC5A CLIP2 CMTM4 CNST COL24A1 COQ2 CPA3 CRAMP1 CREG1 CRIM1
CSF2RB CTNND1 CTSA CTSS CTSW CUL1 CXXC5 CYB561 CYBRD1 CYRIA CYSLTR1 CYTH4 CYTIP CYTL1 DAPP1 DENND3 DENND5A DEPTOR DHRS3 DLC1 DLL1 DNAJC6 DNMT3B DOCK5 DOK3
DPEP2 DSE DUSP10 DUSP3 DUSP6 DYNLT1 DYNLT5 EAF2 EFHC2 ELF4 ELK3 ELMO1 EMP1 ENG ERLIN1 ERMP1 ETV6 EXT2 FAM43A FCER1A FCGR2A FES FLT3 FNDC3B FOS
FOSL2 FRY FXYD5 GAB3 GAD1 GALC GALNT1 GALNT11 GAPT GATA2 GATM GBGT1 GBP5 GCA GCNT1 GFI1B GLIPR1 GNAI1 GNG7 GPR171 GPR183 GPSM1 GPX1 GRB10 GSN
HACD4 HAVCR2 HCST HDAC9 HEBP1 HHEX HK2 HLA-DMA HLX HOPX HPGDS HSD17B11 HSH2D ICAM4 ID2 IDH1 IFIT3 IFITM2 IFITM3 IFNGR1 IGFBP7 IGLL1 IGLL5 IGSF10 IL18
IL18R1 IL18RAP IL1B IL1RAP IL3RA IL6R IMPA2 INPP5A INPP5D INSR IQGAP2 IRAK3 IRF2BP2 IRF5 IRF7 IRS2 ITGA5 ITGA6 ITGA9 ITGAM ITPRIP JDP2 JUP KANK1 KANK2
KIT KLF10 KLF3 KLHL13 KSR1 KYNU LAPTM4A LAPTM5 LAT2 LATS2 LFNG LGALS1 LHFPL2 LMO2 LMO4 LPAR4 LPCAT2 LRRC8C LSP1 LST1 LTB4R LY86 LYL1 LYN LZTS2
MAML2 MAML3 MAN1A1 MANBA MAP3K5 MAP3K8 MAP7 MAST4 MATK MBOAT7 MBP MCTP1 MEF2C MEGF6 METRNL MEX3B MFSD1 MGLL MLC1 MN1 MOB3B MPO MYCN MYLIP MYO18B
MYO1F NABP1 NCF4 NCOA7 NFATC2 NFE2 NFIL3 NFKBIZ NLRP2 NLRP3 NLRP7 NOG NPC2 NPR3 NT5E NUDT7 NYNRIN OGFRL1 OLIG1 ORAI3 P2RX1 P2RY10 PCK2 PDE4B PDGFC
PDK1 PDZD2 PDZD8 PECAM1 PHACTR1 PHLPP1 PHTF1 PIK3AP1 PIM1 PLAC8 PLAGL1 PLCB1 PLCG2 PLEK PLXNB2 PLXNC1 PLXND1 PMAIP1 PMP22 PPBP PPFIBP1 PPM1F PPP3CA PRAG1 PRAM1
PREX1 PRKAG2 PROM1 PRR5L PSTPIP2 PTGER2 PTGS1 PTPN12 PTPRE PWWP2B PXK PYCARD PYGL QTGAL RAB20 RAB27A RAB27B RAB7B RAB8A RALGAPA2 RARA RASGEF1A RASSF1 RASSF2 RASSF4
RAVER2 RERE RFFL RGS1 RGS18 RIN3 RIPK2 RNASET2 RNF125 RNF130 RNF144A RNF24 RNFT1 RPS6KC1 RUNX2 RUNX3 RXRA S100Z SAMSN1 SCAMP2 SCARB2 SDK2 SERPINB1 SERPINB6 SERTAD2
SESN1 SETD6 SFMBT2 SGK3 SH3RF1 SHANK3 SIGLEC6 SIPA1 SLC12A7 SLC15A2 SLC15A4 SLC17A9 SLC22A16 SLC24A3 SLC25A30 SLC30A1 SLC31A2 SLC37A1 SLC39A11 SLC39A3 SLC9A7 SMAD3 SMAD7 SMARCA2 SMURF2
SMYD3 SNTB1 SOD2 SORL1 SPARC SPART SPINK2 SPNS2 SPNS3 SPOPL SPTLC2 ST18 STAP1 STOM STX3 STX7 SUCNR1 SUOX SUSD1 SVOPL SWAP70 SYK SYTL2 TAGAP TBK1
TBXAS1 TC2N TEC TENT5A TFEC TFPI TGFB1 TGFB1I1 TGFBR1 TIMP1 TMEM220 TMEM64 TMX4 TNFRSF10A TNFRSF10B TNFRSF10C TNFRSF10D TNFRSF1A TNFSF13 TNFSF13B TNFSF4 TNRC18 TNS3 TP53INP1 TPP1
TPSAB1 TPSB2 TRAK1 TRIB1 TRIM58 TSHZ3 TSPAN13 TSPAN32 TST TYROBP UPP1 VAMP8 VCL WDFY1 WDFY4 WDR41 WT1 XYLT1 YPEL3 ZBTB16 ZBTB46 ZCCHC14 ZDHHC14 ZEB2 ZFHX3
ZMIZ1 ZNF185 ZNF467 ZNF608 ZNF618 ZSCAN12 ZYX
